Pathway: EPHA2 forward signaling
Species: Mus musculus
Database: NCI-Nature Pathway Interaction Database, Enrichment Map gene sets
Note: members projected from human orthologs

Genes (19):
Acp1, Arhgap35, Bcar1, Cbl, Efna1, Epha2, Grb2, Inppl1, Pak1, Pik3ca, Pik3r1, Ptk2, Rac1, Rhoa, Shc1, Src, Tiam1, Vav2, Vav3
